interleukin-6 receptor binding
Sus scrofa, Gene Ontology annotations

Binding to an interleukin-6 receptor.

Identifier: GO:0005138
Parent terms: is a cytokine receptor binding; is a growth factor receptor binding
Aspect: molecular function
Evidence codes: IEA electronic annotation

Genes annotated directly (1):
- IL6ST (interleukin 6 cytokine family signal transducer): contributes to, IEA

Genes annotated directly: enables, IEA (4):
- IL6 (interleukin 6)
- ERAP1 (endoplasmic reticulum aminopeptidase 1)
- ADAM17 (ADAM metallopeptidase domain 17)
- CNTF (ciliary neurotrophic factor)
